# PMC11048799__F5

Organism: Homo sapiens
Source: Harmonizome dataset PFOCR Pathway Figure Associations 2024
Set type: pathway
Association: protein-pathway associations extracted from figures in published literature
Measurement: association by literature curation

Mechanism by which GAA promotes muscle development and growth through mirNA-targeted gene regulatory signaling pathway [27,43,44,47,48,49,50,51] (Pathway Figure Optical Character Recognition, )

Genes (7):
- MTOR (mechanistic target of rapamycin kinase)
- GAA (alpha glucosidase)
- PDGFA (platelet derived growth factor subunit A)
- EIF4E (eukaryotic translation initiation factor 4E)
- PDGFD (platelet derived growth factor D)
- HRAS (HRas proto-oncogene, GTPase)
- IGF2 (insulin like growth factor 2)

Study: PMC11048799
Link: https://pfocr.wikipathways.org/figures/PMC11048799__F5.html
